Organism: Drosophila melanogaster
Source: Gene Ontology annotations
Aspect: biological process
Evidence codes: IBA biological aspect of ancestor

Genes annotated directly (1):
- Pfdn5 (Prefoldin 5): involved in, IBA

GO term: RNA polymerase I assembly
The aggregation, arrangement and bonding together of a set of components to form the eukaryotic RNA polymerase I complex.
Identifier: GO:1990113
Synonyms: DNA-directed RNA polymerase I complex assembly; RNA Polymerase I complex assembly
Parent terms: is a protein-containing complex assembly
